# GPR75-ASB3

Organism: Homo sapiens
Source: miEAA, miRTarBase mature

microRNAs (13):
- hsa-miR-1285-5p
- hsa-miR-204-3p
- hsa-miR-2681-5p
- hsa-miR-30a-5p
- hsa-miR-30b-5p
- hsa-miR-30c-5p
- hsa-miR-30d-5p
- hsa-miR-30e-5p
- hsa-miR-342-3p
- hsa-miR-4646-5p
- hsa-miR-4747-5p
- hsa-miR-5196-5p
- hsa-miR-7849-3p
